microRNA set: determination of adult lifespan
Species: Homo sapiens
Database: miEAA, miRPathDB GO Biological process mature

microRNAs (4):
hsa-miR-300, hsa-miR-223-3p, hsa-miR-572, hsa-miR-663a
